SUMO specific peptidases (SENP)
Homo sapiens, HGNC gene groups

Identifier: HGNC group 984
Parent terms: subgroup of Desumoylases

Members (7):
SENP3, SENP6, SENP2, SENP1, SENP8, SENP7, SENP5
